GO term: regulation of relaxation of muscle
Species: Canis lupus familiaris
Database: Gene Ontology annotations
Description: Any process that modulates the frequency, rate or extent of relaxation of muscle.
Identifier: GO:1901077
Parent terms: is a regulation of muscle system process
Regulates: regulates relaxation of muscle
Child terms with annotated genes: negative regulation of relaxation of muscle (4); positive regulation of relaxation of muscle (1); regulation of relaxation of smooth muscle (1); regulation of relaxation of cardiac muscle (3)
Aspect: biological process
Evidence codes: IEA electronic annotation

Genes annotated directly (1):
- SRI (sorcin): involved in, IEA

Further genes annotated to more specific terms (7):
- CAMK2G (calcium/calmodulin dependent protein kinase II gamma)
- NEUROG1 (neurogenin 1)
- AKAP6 (A-kinase anchoring protein 6)
- GRK2 (G protein-coupled receptor kinase 2)
- HRC (histidine rich calcium binding protein)
- TIFAB (TIFA inhibitor)
- ACTN3 (actinin alpha 3)
